Organism: Gallus gallus
Source: Gene Ontology annotations
Aspect: biological process
Evidence codes: IBA biological aspect of ancestor; IEA electronic annotation

Genes annotated directly (3):
- TLR3 (toll like receptor 3): involved in, IEA
- TNIP2 (TNFAIP3 interacting protein 2): involved in, IBA; IEA
- UNC93B1 (unc-93 homolog B1, TLR signaling regulator): involved in, IBA; IEA

GO term: toll-like receptor 3 signaling pathway
The series of molecular signals initiated by a ligand binding to the endolysosomal toll-like receptor 3.
Identifier: GO:0034138
Synonyms: TLR3 signaling pathway; toll-like receptor 3 signalling pathway
Parent terms: is a endolysosomal toll-like receptor signaling pathway
